# XMD-12

Organism: Homo sapiens
Source: Harmonizome dataset LINCS KinomeScan Kinase Inhibitor Targets
Set type: small molecule
Association: kinase-small molecule associations by percent inhibition of kinase by small molecule
Measurement: chemical bioactivity

Genes (15):
MAPK7 MAP3K3 TAOK2 DCLK2 TAOK1 TNK1 TAOK3 AURKB DCLK1 AURKA SBK3 CSF1R ULK2 FGR MKNK2
